transcription-dependent tethering of RNA polymerase II gene DNA at nuclear periphery
Danio rerio, Gene Ontology annotations

The chromosome organization process in which the DNA sequence containing a gene transcribed by RNA polymerase II is maintained in a specific location at the nuclear periphery. In S. cerevisiae, this process involves cis-acting DNA sequences such as the TATA box and upstream activating sequence (UAS) elements, trans-acting transcriptional activators, and also the 3'-UTR of the transcript.

Identifier: GO:0000972
Parent terms: is a chromosome organization
Child terms with annotated genes: post-transcriptional tethering of RNA polymerase II gene DNA at nuclear periphery (3)
Aspect: biological process
Evidence codes: IBA biological aspect of ancestor

Genes annotated directly (2):
- nup133 (nucleoporin 133): involved in, IBA
- rae1 (ribonucleic acid export 1): involved in, IBA

Further genes annotated to more specific terms (3):
pcid2, nup98, nup107
